Organism: Homo sapiens
Source: Enrichr library BioPlex 2017
Set type: proteins that physically interact with the named protein or belong to its complex
Resource: http://bioplex.hms.harvard.edu/

Genes (15):
GM2A, IDI2, ISL1, ISL2, LDB1, LHX1, LHX4, LHX6, LHX8, LMO2, LMO4, LMX1B, MBNL1, SSBP2, SSBP3

Gene list: SSBP4
